H1-4 (Homo sapiens): relations recorded in curated interaction databases

H1-4 interacts with AATF (BioGRID) [PMID 33961781]; ABT1 (BioGRID) [PMID 33961781]; ACE2 (BioGRID) [PMID 36057605]; ACTC1 (BioGRID) [PMID 30890647]; ACTR6 (BioGRID) [PMID 35831314]; AGR2 (BioGRID) [PMID 30575818]; ALK (IntAct/BioGRID) [PMID 30021884]; ALPK2 (IntAct/BioGRID) [PMID 30021884]; ANLN (BioGRID) [PMID 31586073]; ARFGAP2 (IntAct/BioGRID) [PMID 30021884]; ARHGAP24 (BioGRID) [PMID 36168627]; ARIH2 (BioGRID) [PMID 31253590]; ARL10 (BioGRID) [PMID 35844135]; ASXL1 (BioGRID) [PMID 36180891]; ASXL2 (BioGRID) [PMID 36180891]; ASXL3 (BioGRID) [PMID 36180891]; ATOH1 (IntAct) [PMID 25490446]; ATXN7 (IntAct/BioGRID) [PMID 30021884]; AURKB (BioGRID) [PMID 31586073]; BAG1 (BioGRID) [PMID 34428256]; BAZ1B (IntAct/BioGRID) [PMID 30021884, 33961781]; BBIP1 (IntAct/BioGRID) [PMID 30021884]; BCL2L1 (BioGRID) [PMID 27684187]; BICD2 (IntAct/BioGRID) [PMID 30021884]; BMI1 (IntAct) [PMID 34316702].
H1-4 interacts with BMP4 (BioGRID) [PMID 27684187]; BMS1 (BioGRID) [PMID 33961781]; BOP1 (BioGRID) [PMID 33961781]; BRD2 (BioGRID) [PMID 31753913]; BRD4 (BioGRID) [PMID 31239290]; BRIX1 (IntAct/BioGRID) [PMID 28514442, 33961781]; BRWD3 (BioGRID) [PMID 31753913]; BTF3 (BioGRID) [PMID 33644029]; BUD13 (BioGRID) [PMID 33961781]; C1orf35 (BioGRID) [PMID 33961781]; C7orf50 (BioGRID) [PMID 33961781]; C8orf33 (BioGRID) [PMID 33961781]; CAMK2A (IntAct/BioGRID) [PMID 31980649]; CAPNS1 (BioGRID) [PMID 35831314]; CBX1 (HPRD) [PMID 16127177]; CBX3 (BioGRID/HPRD) [PMID 16127177, 19144645, 22514736]; CBX5 (BioGRID/HPRD) [PMID 16127177]; CBX6 (IntAct) [PMID 21282530]; CBX8 (IntAct/BioGRID) [PMID 30021884]; CCDC137 (BioGRID) [PMID 33961781]; CCDC186 (IntAct/BioGRID) [PMID 30021884]; CCDC8 (BioGRID) [PMID 24711643]; CCT2 (BioGRID) [PMID 35831314]; CCT4 (BioGRID) [PMID 35831314]; CD81 (BioGRID) [PMID 23463506].
H1-4 interacts with CDH1 (BioGRID) [PMID 35831314]; CDK11B (IntAct/BioGRID) [PMID 28514442]; CDK13 (BioGRID) [PMID 33961781]; CDK7 (BioGRID) [PMID 36042349]; CDK9 (BioGRID) [PMID 26209609]; CDKN2AIP (BioGRID) [PMID 33961781]; CEBPZ (IntAct/BioGRID) [PMID 28514442, 33961781]; CEBPZOS (IntAct/BioGRID) [PMID 30021884]; CEP83 (IntAct/BioGRID) [PMID 30021884]; CETN2 (BioGRID) [PMID 35831314]; CFAP46 (IntAct/BioGRID) [PMID 30021884]; CHD3 (BioGRID) [PMID 33961781]; CHD4 (IntAct/BioGRID) [PMID 30021884]; CHERP (BioGRID) [PMID 33961781]; CHIA (IntAct/BioGRID) [PMID 30021884]; CHMP4B (BioGRID) [PMID 31586073]; CHMP4C (BioGRID) [PMID 31586073]; CIT (BioGRID) [PMID 31586073]; CKM (BioGRID) [PMID 33961781]; CMSS1 (IntAct/BioGRID) [PMID 28514442, 33961781]; COL23A1 (IntAct/BioGRID) [PMID 30021884]; COP1 (BioGRID) [PMID 37689310]; CRK (IntAct) [PMID 26496610]; CRYBB3 (BioGRID) [PMID 33961781]; CTCF (IntAct/BioGRID) [PMID 28514442, 33961781].
H1-4 interacts with CTR9 (IntAct/BioGRID) [PMID 28514442, 33961781]; CUL7 (BioGRID) [PMID 24711643]; CXADR (BioGRID) [PMID 34079125]; CYLD (BioGRID) [PMID 27591049]; DCAF12 (BioGRID) [PMID 37689310]; DCAF6 (BioGRID) [PMID 37689310]; DDX10 (IntAct/BioGRID) [PMID 28514442, 33961781]; DDX18 (IntAct/BioGRID) [PMID 28514442, 33961781]; DDX21 (BioGRID) [PMID 33961781]; DDX24 (BioGRID) [PMID 33961781]; DDX27 (IntAct/BioGRID) [PMID 28514442, 33961781]; DDX31 (IntAct/BioGRID) [PMID 28514442, 33961781]; DDX50 (BioGRID) [PMID 33961781]; DDX54 (BioGRID) [PMID 33961781]; DDX55 (IntAct/BioGRID) [PMID 28514442, 33961781]; DDX56 (BioGRID) [PMID 33961781]; DERL1 (BioGRID) [PMID 28137758]; DHX30 (IntAct/BioGRID) [PMID 28514442, 33961781]; DHX36 (BioGRID) [PMID 33961781]; DHX37 (BioGRID) [PMID 33961781]; DHX57 (IntAct/BioGRID) [PMID 28514442, 33961781]; DHX8 (BioGRID) [PMID 33961781]; DIMT1 (BioGRID) [PMID 33961781]; DKC1 (IntAct/BioGRID) [PMID 28514442, 33961781]; DNAJC7 (BioGRID) [PMID 35831314].
H1-4 interacts with DOK3 (IntAct/BioGRID) [PMID 30021884]; DOT1L (BioGRID) [PMID 35850772]; DPF2 (BioGRID) [PMID 28533407]; EBNA1BP2 (IntAct/BioGRID) [PMID 26186194, 28514442, 33961781]; ECT2 (BioGRID) [PMID 31586073]; EDC4 (BioGRID) [PMID 35831314]; EEF1D (IntAct/BioGRID) [PMID 30021884]; EFL1 (IntAct/BioGRID) [PMID 30021884]; EGFR (IntAct) [PMID 15657067]; EHMT2 (BioGRID) [PMID 19144645]; EIF2AK2 (BioGRID) [PMID 33961781]; ELAVL2 (IntAct/BioGRID) [PMID 28514442]; EPB41L4B (BioGRID) [PMID 33961781]; EPB41L5 (BioGRID) [PMID 33961781]; EXOSC4 (BioGRID) [PMID 22863883]; FAM111A (BioGRID) [PMID 33961781]; FANCD2 (BioGRID) [PMID 31180492]; FARS2 (IntAct/BioGRID) [PMID 28514442, 33961781]; FBP2 (BioGRID) [PMID 33961781]; FBXW7 (BioGRID) [PMID 25720964]; FCF1 (BioGRID) [PMID 33961781]; FDPS (BioGRID) [PMID 35831314]; FER1L5 (IntAct/BioGRID) [PMID 30021884]; FIGNL1 (IntAct/BioGRID) [PMID 30021884]; FMNL1 (IntAct/BioGRID) [PMID 30021884].
H1-4 interacts with FMNL3 (IntAct/BioGRID) [PMID 30021884]; FRMD8 (IntAct/BioGRID) [PMID 30021884]; FTSJ3 (IntAct/BioGRID) [PMID 28514442, 30021884, 33961781]; FYN (IntAct/BioGRID) [PMID 31980649]; FYTTD1 (IntAct/BioGRID) [PMID 28514442, 33961781]; GADD45GIP1 (BioGRID) [PMID 33961781]; GAPDHS (BioGRID) [PMID 33961781]; GAR1 (IntAct/BioGRID) [PMID 28514442, 33961781]; GLDC (BioGRID) [PMID 34244482]; GLE1 (IntAct/BioGRID) [PMID 28514442, 33961781]; GLI1 (IntAct) [PMID 25490446]; GLYR1 (IntAct/BioGRID) [PMID 28514442, 33961781]; GNB2 (BioGRID) [PMID 37689310]; GNL2 (IntAct/BioGRID) [PMID 28514442, 33961781]; GPATCH8 (IntAct/BioGRID) [PMID 30021884]; GPD1L (BioGRID) [PMID 33961781]; GRAMD4 (BioGRID) [PMID 34841685]; GRB10 (IntAct/BioGRID) [PMID 31980649]; GRSF1 (BioGRID) [PMID 29395067]; GTPBP4 (BioGRID) [PMID 33961781]; H1-0 (IntAct/BioGRID) [PMID 30021884]; H1-2 (IntAct/BioGRID) [PMID 30021884]; H1-3 (IntAct/BioGRID) [PMID 30021884]; H1-5 (IntAct/BioGRID) [PMID 30021884]; H1-6 (IntAct/BioGRID) [PMID 28514442, 33961781].
H1-4 interacts with H2AC20 (BioGRID) [PMID 33961781]; H2AC21 (BioGRID) [PMID 33961781]; H2BC21 (IntAct/BioGRID) [PMID 30021884, 35271311]; H2BC9 (IntAct/BioGRID) [PMID 30021884]; H3-4 (IntAct/BioGRID) [PMID 30021884]; H3-7 (BioGRID) [PMID 30021884]; H3C1 (BioGRID) [PMID 23319141]; H3C10 (BioGRID) [PMID 23319141]; H3C11 (BioGRID) [PMID 23319141]; H3C12 (BioGRID) [PMID 23319141]; H3C13 (IntAct) [PMID 30021884]; H3C14 (IntAct) [PMID 30021884]; H3C15 (IntAct) [PMID 30021884]; H3C2 (BioGRID) [PMID 23319141]; H3C3 (BioGRID) [PMID 23319141]; H3C4 (BioGRID) [PMID 23319141]; H3C6 (BioGRID) [PMID 23319141]; H3C7 (BioGRID) [PMID 23319141]; H3C8 (BioGRID) [PMID 23319141]; H4C1 (IntAct/BioGRID) [PMID 17540172, 30804502]; H4C11 (IntAct/BioGRID) [PMID 17540172, 30804502]; H4C12 (IntAct/BioGRID) [PMID 17540172, 30804502]; H4C13 (IntAct/BioGRID) [PMID 17540172, 30804502]; H4C14 (IntAct/BioGRID) [PMID 17540172, 30804502]; H4C15 (IntAct/BioGRID) [PMID 17540172, 30804502].
H1-4 interacts with H4C16 (IntAct/BioGRID) [PMID 17540172, 30804502]; H4C2 (IntAct/BioGRID) [PMID 17540172, 30804502]; H4C3 (IntAct/BioGRID) [PMID 17540172, 30804502]; H4C4 (IntAct/BioGRID) [PMID 17540172, 30804502]; H4C5 (IntAct/BioGRID) [PMID 17540172, 30804502]; H4C6 (IntAct/BioGRID) [PMID 17540172, 30804502]; H4C7 (IntAct/BioGRID) [PMID 30021884]; H4C8 (IntAct/BioGRID) [PMID 17540172, 30804502]; H4C9 (IntAct/BioGRID) [PMID 17540172, 30804502]; HDGF (IntAct/BioGRID) [PMID 21907836]; HELLS (BioGRID) [PMID 33288900]; HELZ2 (BioGRID) [PMID 33961781]; HERC5 (BioGRID) [PMID 33961781]; HES5 (IntAct) [PMID 25490446]; HEXIM1 (BioGRID) [PMID 29845934]; HIRIP3 (IntAct/BioGRID) [PMID 30021884]; HMGA2 (BioGRID) [PMID 36835656]; HMGN2 (IntAct/BioGRID) [PMID 30021884]; HNRNPA1 (BioGRID) [PMID 25324306]; HNRNPC (BioGRID) [PMID 33961781]; HNRNPD (BioGRID) [PMID 26318153]; HNRNPUL1 (BioGRID) [PMID 35831314]; HP1BP3 (IntAct/BioGRID) [PMID 30021884]; HSPA8 (BioGRID) [PMID 27684187]; HSPH1 (BioGRID) [PMID 35831314].
H1-4 interacts with ICAM1 (BioGRID) [PMID 23463506]; IFI16 (IntAct/BioGRID) [PMID 25665578]; IGF2BP3 (IntAct/BioGRID) [PMID 28514442, 33961781]; IGSF8 (BioGRID) [PMID 23463506]; IKZF1 (BioGRID) [PMID 35583604]; IKZF3 (BioGRID) [PMID 35583604]; IL7R (BioGRID) [PMID 23151878]; ILF3 (BioGRID) [PMID 22751105]; IMP3 (BioGRID) [PMID 33961781]; IMP4 (BioGRID) [PMID 33961781]; INPP5A (IntAct/BioGRID) [PMID 30021884]; INSYN1 (IntAct/BioGRID) [PMID 30021884]; IPO7 (BioGRID) [PMID 33961781]; IRAK4 (BioGRID) [PMID 15927069]; ISG20L2 (IntAct/BioGRID) [PMID 28514442, 33961781]; ITGA8 (IntAct/BioGRID) [PMID 30021884]; KAT6A (BioGRID) [PMID 36180891]; KIF14 (BioGRID) [PMID 31586073]; KIF20A (BioGRID) [PMID 31586073]; KIF22 (IntAct/BioGRID) [PMID 30021884]; KIF23 (BioGRID) [PMID 31586073, 35831314]; KPNA5 (IntAct) [PMID 25158218]; KPNB1 (BioGRID) [PMID 33961781]; KRI1 (IntAct/BioGRID) [PMID 28514442, 33961781]; KRR1 (IntAct/BioGRID) [PMID 28514442, 33961781].
H1-4 interacts with L3MBTL1 (IntAct/BioGRID) [PMID 17540172, 19144645]; LARP1 (IntAct/BioGRID) [PMID 28514442, 33961781]; LARP1B (IntAct/BioGRID) [PMID 28514442, 33961781]; LARP7 (BioGRID) [PMID 26725010, 29845934, 33961781]; LCOR (IntAct/BioGRID) [PMID 26496610]; LEO1 (IntAct/BioGRID) [PMID 28514442, 33961781]; LIN28A (IntAct/BioGRID) [PMID 24981860, 34816099]; LTV1 (BioGRID) [PMID 33961781]; LUC7L (BioGRID) [PMID 33961781]; LYN (BioGRID) [PMID 34079125]; LYSMD1 (IntAct/BioGRID) [PMID 30021884]; MACROH2A1 (BioGRID) [PMID 33961781]; MAK16 (IntAct/BioGRID) [PMID 28514442, 33961781]; MAP1LC3B (BioGRID) [PMID 33545068]; MAP3K14 (IntAct) [PMID 14743216]; MAP7D1 (BioGRID) [PMID 33961781]; MAPK1 (IntAct/BioGRID) [PMID 31980649]; MAPK13 (IntAct) [PMID 19135240]; MAPT (IntAct) [PMID 26269332]; MCM2 (BioGRID) [PMID 25963833]; MCM5 (BioGRID) [PMID 25963833]; MED8 (BioGRID) [PMID 22939629]; MEPCE (BioGRID) [PMID 29845934]; METTL17 (BioGRID) [PMID 33961781]; MFAP1 (IntAct/BioGRID) [PMID 30021884].
H1-4 interacts with MNDA (IntAct/BioGRID) [PMID 25665578]; MON2 (BioGRID) [PMID 35831314]; MOV10 (IntAct/BioGRID) [PMID 28514442, 33961781]; MPHOSPH10 (BioGRID) [PMID 33961781]; MRPL22 (BioGRID) [PMID 33961781]; MRPL9 (BioGRID) [PMID 33961781]; MRPS23 (BioGRID) [PMID 35831314]; MSX2 (BioGRID) [PMID 35356984]; MT-CO2 (BioGRID) [PMID 30021884]; MTUS1 (IntAct/BioGRID) [PMID 30021884]; MYBBP1A (BioGRID) [PMID 33961781]; MYBL2 (IntAct/BioGRID) [PMID 30021884]; MYC (BioGRID) [PMID 35013218]; MYCN (BioGRID) [PMID 35013218]; NAA40 (BioGRID) [PMID 33916271]; NAT10 (BioGRID) [PMID 33961781]; NCK1 (IntAct) [PMID 17474147]; NCL (BioGRID) [PMID 33961781]; NFKB1 (BioGRID) [PMID 35831314]; NIFK (BioGRID) [PMID 33961781]; NIP7 (BioGRID) [PMID 33961781]; NKRF (BioGRID) [PMID 33961781]; NMNAT1 (IntAct/BioGRID) [PMID 28514442, 33961781]; NMT1 (BioGRID) [PMID 35831314]; NOC2L (BioGRID) [PMID 33961781].
H1-4 interacts with NOC3L (IntAct/BioGRID) [PMID 28514442, 33961781]; NOC4L (BioGRID) [PMID 33961781]; NOL10 (BioGRID) [PMID 33961781]; NOL12 (BioGRID) [PMID 33961781]; NOM1 (BioGRID) [PMID 33961781]; NOP14 (IntAct/BioGRID) [PMID 28514442, 33961781]; NOP16 (BioGRID) [PMID 33961781]; NOP2 (IntAct/BioGRID) [PMID 28514442, 33961781]; NOP53 (BioGRID) [PMID 33961781]; NOP56 (BioGRID) [PMID 33961781]; NOP9 (BioGRID) [PMID 33961781]; NPM1 (IntAct) [PMID 26496610]; NR2C2 (BioGRID) [PMID 30463901]; NR4A1 (BioGRID) [PMID 33087562]; NSA2 (BioGRID) [PMID 33961781]; NSD1 (IntAct/BioGRID) [PMID 30021884]; NSD2 (IntAct/BioGRID) [PMID 28514442, 33961781]; NSUN4 (BioGRID) [PMID 33961781]; NUP133 (IntAct/BioGRID) [PMID 30021884]; NUP43 (BioGRID) [PMID 37689310]; NUPR1 (BioGRID) [PMID 32780723]; OASL (BioGRID) [PMID 33961781]; OBSL1 (BioGRID) [PMID 24711643]; OGT (BioGRID) [PMID 32994395]; PAGE4 (BioGRID) [PMID 32698014].
H1-4 interacts with PAK1IP1 (IntAct/BioGRID) [PMID 28514442, 33961781]; PAK4 (IntAct) [PMID 29100370]; PAN2 (BioGRID) [PMID 23398456]; PARP2 (IntAct) [PMID 21812934]; PATZ1 (BioGRID) [PMID 33961781]; PDCD11 (BioGRID) [PMID 33961781]; PDE4B (BioGRID) [PMID 34039624]; PDLIM5 (BioGRID) [PMID 35831314]; PDZD8 (IntAct/BioGRID) [PMID 30021884]; PFKP (BioGRID) [PMID 35831314]; PFN1 (BioGRID) [PMID 33596420]; PHAX (BioGRID) [PMID 33961781]; PHB1 (BioGRID) [PMID 27025967]; PHF6 (BioGRID) [PMID 33961781]; PHF8 (IntAct/BioGRID) [PMID 30021884]; PIAS1 (BioGRID) [PMID 34537242]; PINK1 (BioGRID) [PMID 31300519]; PLXND1 (IntAct/BioGRID) [PMID 30021884]; POLA2 (BioGRID) [PMID 35831314]; POP1 (BioGRID) [PMID 33961781]; PPAN (IntAct/BioGRID) [PMID 28514442, 33961781]; PPFIA1 (BioGRID) [PMID 35831314]; PPP2R2B (IntAct) [PMID 19156129]; PPP3CA (BioGRID) [PMID 35831314]; PRAM1 (IntAct/BioGRID) [PMID 30021884].
H1-4 interacts with PRC1 (BioGRID) [PMID 31586073]; PRDM15 (BioGRID) [PMID 33961781]; PREP (BioGRID) [PMID 35831314]; PRKAR1A (IntAct/BioGRID) [PMID 31980649]; PRKCA (BioGRID) [PMID 15927069]; PRKCB (IntAct/BioGRID) [PMID 31980649]; PRKN (BioGRID) [PMID 35256949]; PRKRA (BioGRID) [PMID 33961781]; PRMT3 (IntAct/BioGRID) [PMID 24981860]; PRP4K (BioGRID) [PMID 33961781]; PRPF40A (BioGRID) [PMID 33961781]; PRX (IntAct/BioGRID) [PMID 30021884]; PSMD14 (BioGRID) [PMID 30745168]; PTBP3 (IntAct) [PMID 22575643]; PTPN12 (IntAct/BioGRID) [PMID 31980649]; PUM3 (IntAct/BioGRID) [PMID 28514442, 33961781]; PURA (IntAct/BioGRID) [PMID 28514442, 33961781]; PURB (BioGRID) [PMID 33961781]; PYGM (BioGRID) [PMID 33961781]; PYHIN1 (IntAct/BioGRID) [PMID 25665578]; RABL6 (IntAct/BioGRID) [PMID 30021884]; RAD54L2 (IntAct/BioGRID) [PMID 30021884]; RALBP1 (IntAct/BioGRID) [PMID 31980649]; RBBP5 (BioGRID) [PMID 37689310]; RBFOX2 (BioGRID) [PMID 34133714].
H1-4 interacts with RBM19 (IntAct/BioGRID) [PMID 28514442, 33961781]; RBM28 (IntAct/BioGRID) [PMID 28514442, 33961781]; RBM34 (IntAct/BioGRID) [PMID 28514442, 33961781]; RBM39 (BioGRID) [PMID 28302793]; RBMS1 (IntAct/BioGRID) [PMID 28514442, 33961781]; RBMS2 (BioGRID) [PMID 33961781]; RBMX (BioGRID) [PMID 35831314]; RBMX2 (BioGRID) [PMID 33961781]; RC3H1 (BioGRID) [PMID 30209976]; RC3H2 (BioGRID) [PMID 30209976]; RECQL4 (BioGRID) [PMID 29229926]; REXO4 (IntAct/BioGRID) [PMID 28514442, 33961781]; RFC1 (BioGRID) [PMID 33961781]; RIGI (BioGRID) [PMID 32513696]; RIN1 (IntAct/BioGRID) [PMID 31980649]; RIOK1 (BioGRID) [PMID 21081503]; RIOX1 (BioGRID) [PMID 33961781]; RNF113A (BioGRID) [PMID 35819319]; RNF113B (IntAct/BioGRID) [PMID 30021884]; RNF2 (BioGRID) [PMID 24457600]; RNF32 (IntAct/BioGRID) [PMID 30021884]; RNLS (IntAct) [PMID 30456273]; RPA2 (BioGRID) [PMID 35831314]; RPF1 (BioGRID) [PMID 33961781]; RPF2 (BioGRID) [PMID 33961781].
H1-4 interacts with RPL10A (IntAct/BioGRID) [PMID 28514442, 33961781]; RPL11 (BioGRID) [PMID 33961781]; RPL12 (BioGRID) [PMID 33961781]; RPL13A (BioGRID) [PMID 33961781]; RPL14 (IntAct/BioGRID) [PMID 30021884, 33961781]; RPL15 (BioGRID) [PMID 33961781]; RPL17 (BioGRID) [PMID 33961781]; RPL18 (BioGRID) [PMID 33961781]; RPL23A (BioGRID) [PMID 33961781]; RPL26 (BioGRID) [PMID 33961781]; RPL26L1 (IntAct/BioGRID) [PMID 28514442, 33961781]; RPL3 (BioGRID) [PMID 33961781]; RPL31 (BioGRID) [PMID 33961781, 34079125]; RPL36AL (BioGRID) [PMID 33961781]; RPL37A (IntAct/BioGRID) [PMID 28514442, 33961781]; RPL4 (BioGRID) [PMID 33961781]; RPL6 (BioGRID) [PMID 33961781]; RPL7A (BioGRID) [PMID 33961781]; RPL7L1 (BioGRID) [PMID 33961781]; RPL9 (BioGRID) [PMID 33961781]; RPL9P7 (BioGRID) [PMID 33961781]; RPL9P8 (BioGRID) [PMID 33961781]; RPLP0 (BioGRID) [PMID 33961781]; RPLP1 (BioGRID) [PMID 33961781]; RPLP2 (BioGRID) [PMID 33961781].
H1-4 interacts with RPS10 (IntAct/BioGRID) [PMID 28514442, 33961781]; RPS13 (BioGRID) [PMID 33961781]; RPS15 (IntAct/BioGRID) [PMID 28514442, 33961781]; RPS16 (IntAct/BioGRID) [PMID 28514442, 33961781]; RPS17 (IntAct/BioGRID) [PMID 28514442, 33961781]; RPS19 (IntAct/BioGRID) [PMID 28514442, 33961781]; RPS2 (IntAct/BioGRID) [PMID 28514442, 33961781]; RPS20 (IntAct/BioGRID) [PMID 28514442]; RPS24 (BioGRID) [PMID 33961781]; RPS26P11 (BioGRID) [PMID 33961781]; RPS27A (BioGRID) [PMID 30021884]; RPS3 (IntAct/BioGRID) [PMID 28514442, 33961781]; RPS3A (IntAct/BioGRID) [PMID 28514442, 33961781]; RPS4X (BioGRID) [PMID 33961781]; RPS4Y2 (BioGRID) [PMID 33961781]; RPS5 (BioGRID) [PMID 33961781]; RPS6 (BioGRID) [PMID 33961781]; RPS6KA3 (IntAct/BioGRID) [PMID 31980649]; RPS8 (BioGRID) [PMID 33961781]; RPS9 (BioGRID) [PMID 33961781]; RPUSD4 (IntAct/BioGRID) [PMID 30021884]; RRP12 (IntAct/BioGRID) [PMID 28514442, 33961781]; RRP15 (BioGRID) [PMID 33961781]; RRP1B (BioGRID) [PMID 33961781]; RRP8 (IntAct/BioGRID) [PMID 28514442, 33961781].
H1-4 interacts with RRS1 (BioGRID) [PMID 33961781]; RSBN1 (BioGRID) [PMID 33961781]; RSBN1L (BioGRID) [PMID 33961781]; RSL1D1 (BioGRID) [PMID 33961781]; RSL24D1 (BioGRID) [PMID 33961781]; SBDS (BioGRID) [PMID 19602484]; SCAF1 (BioGRID) [PMID 33961781]; SDAD1 (BioGRID) [PMID 33961781]; SDCBP (BioGRID) [PMID 35831314]; SF3B1 (IntAct/BioGRID) [PMID 28514442, 33961781]; SF3B2 (IntAct/BioGRID) [PMID 28514442, 33961781]; SIRT7 (BioGRID) [PMID 22586326]; SKIC2 (BioGRID) [PMID 33961781]; SKIC3 (BioGRID) [PMID 33961781]; SLFN11 (BioGRID) [PMID 33536335]; SLU7 (IntAct/BioGRID) [PMID 30021884]; SLX9 (BioGRID) [PMID 33961781]; SMARCA5 (BioGRID) [PMID 33961781]; SMYD4 (IntAct/BioGRID) [PMID 24981860]; SNRNP40 (BioGRID) [PMID 37689310]; SNRPA1 (IntAct/BioGRID) [PMID 28514442]; SPATS2 (BioGRID) [PMID 33961781]; SPATS2L (BioGRID) [PMID 33961781]; SPTY2D1 (BioGRID) [PMID 33961781]; SREK1 (BioGRID) [PMID 33961781].
H1-4 interacts with SRP68 (BioGRID) [PMID 33961781]; SRP72 (BioGRID) [PMID 33961781]; SRPK1 (BioGRID) [PMID 33961781]; SRPK2 (BioGRID) [PMID 33961781]; SRSF1 (IntAct/BioGRID) [PMID 19116412, 28514442]; SRSF10 (BioGRID) [PMID 33961781]; SRSF5 (BioGRID) [PMID 33961781]; SSB (IntAct/BioGRID) [PMID 28514442, 33961781]; STAU1 (IntAct/BioGRID) [PMID 28514442, 33961781]; STAU2 (IntAct/BioGRID) [PMID 28514442, 33961781]; SURF6 (BioGRID) [PMID 33961781]; SYNGAP1 (IntAct/BioGRID) [PMID 30021884]; TAAR3P (IntAct) [PMID 30021884]; TACC2 (BioGRID) [PMID 35831314]; TAF1A (BioGRID) [PMID 33961781]; TAF1B (BioGRID) [PMID 33961781]; TAF1C (BioGRID) [PMID 33961781]; TCEANC2 (IntAct/BioGRID) [PMID 30021884]; TENT4B (BioGRID) [PMID 33961781]; TES (BioGRID) [PMID 28378594]; TEX10 (IntAct/BioGRID) [PMID 28514442, 33961781]; TFB1M (BioGRID) [PMID 33961781]; THAP12 (BioGRID) [PMID 33961781]; TMC8 (IntAct/BioGRID) [PMID 30021884]; TMPO (BioGRID) [PMID 28902428].
H1-4 interacts with TNMD (IntAct/BioGRID) [PMID 30021884]; TNRC18 (IntAct/BioGRID) [PMID 30021884]; TOE1 (IntAct/BioGRID) [PMID 28514442, 33961781]; TOM1 (BioGRID) [PMID 22863883]; TOMM70 (IntAct) [PMID 36217030]; TOP2B (BioGRID) [PMID 33961781]; TPPP (IntAct/BioGRID) [PMID 30021884]; TRAF4 (BioGRID) [PMID 35895752]; TRAFD1 (IntAct/BioGRID) [PMID 30021884]; TRIM56 (BioGRID) [PMID 33961781]; TRIM67 (BioGRID) [PMID 36215168]; TRIM71 (IntAct/BioGRID) [PMID 28514442, 33961781]; TRUB2 (BioGRID) [PMID 32877691]; TSC22D1 (IntAct) [PMID 34681573]; TSKS (IntAct/BioGRID) [PMID 30021884]; TTF1 (BioGRID) [PMID 33961781]; TUFM (BioGRID) [PMID 35831314]; TUT7 (BioGRID) [PMID 33961781]; TXLNA (IntAct/BioGRID) [PMID 30021884]; TXNRD1 (BioGRID) [PMID 35831314]; U2SURP (BioGRID) [PMID 35831314]; UBA52 (IntAct/BioGRID) [PMID 30021884]; UBASH3B (BioGRID) [PMID 24189400]; UBB (BioGRID) [PMID 30021884]; UBC (BioGRID) [PMID 30021884].
H1-4 interacts with UBE3A (IntAct/BioGRID) [PMID 22645313, 29426014]; UBTF (IntAct/BioGRID) [PMID 28514442, 33961781]; UFL1 (BioGRID) [PMID 32807901]; UPF1 (IntAct/BioGRID) [PMID 28514442]; USP14 (BioGRID) [PMID 30425250]; UTP18 (BioGRID) [PMID 33961781]; UTP23 (BioGRID) [PMID 33961781]; UTP3 (IntAct/BioGRID) [PMID 30021884, 33961781]; VCAM1 (IntAct) [PMID 22623428]; VIRMA (BioGRID) [PMID 29507755]; VPS26A (BioGRID) [PMID 22863883]; VRK1 (BioGRID) [PMID 28927264]; VRK3 (BioGRID) [PMID 28927264]; VWA3A (IntAct/BioGRID) [PMID 30021884]; WDR12 (BioGRID) [PMID 33961781]; WDR5 (BioGRID) [PMID 33022573]; WDR74 (BioGRID) [PMID 33961781]; WDR87 (IntAct/BioGRID) [PMID 30021884]; XIRP2 (IntAct/BioGRID) [PMID 30021884]; XRN1 (BioGRID) [PMID 33961781]; YAP1 (BioGRID) [PMID 25796446]; YBX1 (IntAct/BioGRID) [PMID 23986595, 33961781]; YBX2 (IntAct/BioGRID) [PMID 28514442, 33961781]; YBX3 (BioGRID) [PMID 33961781]; YTHDC2 (BioGRID) [PMID 33961781].
H1-4 interacts with YTHDF1 (BioGRID) [PMID 33961781]; ZBTB11 (BioGRID) [PMID 33961781]; ZBTB2 (BioGRID) [PMID 33301849]; ZC3H11A (IntAct/BioGRID) [PMID 30021884]; ZC3H18 (IntAct/BioGRID) [PMID 29298432]; ZC3H8 (BioGRID) [PMID 33961781]; ZC3HAV1 (BioGRID) [PMID 33961781]; ZCCHC3 (BioGRID) [PMID 33961781]; ZCCHC9 (IntAct/BioGRID) [PMID 28514442]; ZCRB1 (IntAct/BioGRID) [PMID 28514442, 33961781]; ZFC3H1 (IntAct/BioGRID) [PMID 30021884]; ZNF121 (BioGRID) [PMID 33961781]; ZNF16 (IntAct/BioGRID) [PMID 28514442, 33961781]; ZNF184 (IntAct/BioGRID) [PMID 28514442, 33961781]; ZNF341 (IntAct/BioGRID) [PMID 30021884]; ZNF346 (IntAct/BioGRID) [PMID 28514442, 33961781]; ZNF354A (IntAct/BioGRID) [PMID 28514442, 33961781]; ZNF48 (IntAct/BioGRID) [PMID 28514442, 33961781]; ZNF512 (BioGRID) [PMID 33961781]; ZNF512B (IntAct/BioGRID) [PMID 30021884]; ZNF574 (BioGRID) [PMID 33961781]; ZNF638 (BioGRID) [PMID 33961781]; ZNF668 (IntAct/BioGRID) [PMID 28514442, 33961781]; ZNF768 (BioGRID) [PMID 33961781]; ZNF770 (BioGRID) [PMID 33961781].
H1-4 interacts with ZNF771 (BioGRID) [PMID 33961781]; ZRANB1 (BioGRID) [PMID 35944360].